Compound: MIDODRINE
Species: Homo sapiens
Database: Probes & Drugs

Targets (5):
- AMPC: biochemical pActivity 5.3
- ADRA1A (adrenoceptor alpha 1A): agonist; cellular pActivity 5.22
- ADRA1B (adrenoceptor alpha 1B): agonist; drug target
- ADRA1D (adrenoceptor alpha 1D): agonist; drug target
- ADORA3 (adenosine A3 receptor): biochemical pActivity 4.85
